Relations of Homo sapiens TM7SF3 in curated interaction databases, through Pathway Commons

TM7SF3 interacts with ELAVL1 (BioGRID) [PMID 19322201]; HNRNPL (BioGRID) [PMID 28611215]; LAMP2 (BioGRID) [PMID 34079125]; MAX (BIND) [PMID 12808131]; NPC1 (BioGRID) [PMID 33144569]; TAFA4 (IntAct/BioGRID) [PMID 28514442, 33961781]; TRIM25 (BioGRID) [PMID 29117863].